# membrane scission GTPase motor activity

Organism: Schizosaccharomyces pombe
Source: Gene Ontology annotations
Aspect: molecular function
Evidence codes: TAS traceable author statement

Generation of a 'twisting' activity resulting in the scission of a membrane, driven by GTP hydrolysis.

Genes annotated directly (2):
- dnm1 (dynamin-related GTPase Dnm1): enables, TAS (part of mitochondrial membrane fission) PMID:19373772
- vps1 (dynamin family protein Vps1): enables, TAS PMID:19643199

Identifier: GO:1990606
Parent terms: is a GTPase motor activity
